ZNF44 (zinc finger protein 44)
Homo sapiens, ChEA3 tissue library, lymphatic

Content: genes co-expressed with the factor in samples of this tissue

Co-expressed genes (300):
ZNF529, RCAN3, PIGL, ADCY10P1, LRRC37B, L3MBTL1, EPC1, RP11-10O17.1, STK4, AP000347.2, RP11-384K6.6, RRN3P1, ZNF566, ZNF701, NBPF12, TMF1, GCC2, ZNF600, ZNF626, ZNF875, NSUN6, ZNF525, HLA-L, NBPF11, RP11-465B22.3,
SHISAL2A, GTF2IP7, DMAC2L, ZNF345, LASP1NB, SCAND2P, ZNF585A, ANKRD42, TRIM52, AGAP4, BANP, UBOX5, RP11-345P4.6, DNASE1, ZNF765, ZC3H6, FBXO24, GTF2IP12, ZNF28, WHAMMP3, SP110, C2orf92, TIMM23B, RRN3P3, CCDC91,
IPO5P1, RP11-484L7.1, RP11-646I6.3, TAB3, TMEM161B, RBM5, USP3, ZNF211, ZNF674, AC005154.7, CA5B, AGAP6, FAM47E, ZNF761, RP11-58E21.1, CLUHP3, ACVR2A, ZBTB35, PPIE, AP000347.4, ZNF548, RP11-274B21.2, LRRC37A, ZSCAN32, AC245100.1,
KIAA2012, HNRNPA1L2, METTL17, AC241585.1, DET1, FRG1HP, ZNF383, LINS1, RP11-496H1.1, PLGLB1, TMEM63A, TAC4, CH17-472G23.2, ZNF493, ZNF605, SPATA17, SMIM8, TMEM260, ZNF785, ZNF23, TMEM191C, SNAPC5, ULK4, AFG3L1P, RP11-33B1.1,
LINC01347, RBM4B, TUBA8, DLEU1, MRLN, SYNE4, ZNF137P, HEATR4, SPDYE1, GANC, C10orf143, WDR89, RP11-419C5.2, OSGEPL1, CCDC148, PRR4, OR7E38P, XX-CR54.1, GPR65, MMP24, RBM25, ZNF813, CCDC66, MARCHF8, ZNF141,
RSRP1, AP4B1, RHOF, ZNF154, CATSPERB, ZKSCAN7, AGAP5, EFCAB11, ACSM3, RRN3P2, ATOSA, ZNF573, RPAIN, ASS1P1, ZNF80, RP11-23J18.1, AKAP13, OFD1, ERVK3-1, ZNF519, RAP2C, RAB27B, RPL23AP1, RP11-146B14.1, SDHAP1,
RPP38, RP11-1277A3.2, ZNF891, NBPF8, B4GALT4, SCLY, TRIM17, LRRC37A2, ZNF404, ZNF846, RRP7BP, PIGBOS1, ARK2N, GLB1L3, ACYP2, AK9, DCUN1D2, ARAP2, DIS3L2, GHRL, GPS2, BET1L, IDS, CCDC13, LRRC37BP1,
PKD2L2, RALGPS1, ZNF75D, CHTOP, RP11-574K11.31, ARIH2, SPDYE5, POLR1HASP, DYRK2, RP11-1023L17.1, AC024560.3, GUSBP2, ZNF550, ITFG2, PFN1P2, NPIPP1, USP10, ALG14, ZBTB25, AGAP7P, CROCCP3, GTF2IP20, CDC42EP3, LINC00680, PCDHGA1,
PHKG2, VPS52, TEN1-CDK3, NT5C1B, RAD52, TPTE2P2, CDC14A, BTG1P1, MCMDC2, LONP2, CHST12, PDXDC2P, ZNF839, MLYCD, MED28, RP5-1021I20.4, NBPF9, RP11-488L18.4, CLEC2D, RFPL3S, AKTIP, CSPG4P12, ZC3H12B, TMEM191A, ZNF596,
BMS1P1, TAF1, FAM231D, EDRF1, CDC40, PMM2, NCBP3, ZFP90, DIRC3, RP11-43F13.1, ZNF544, CTD-2575K13.6, R3HDM2, TTBK2, CTD-3105H18.18, UBE2Q2P1, CTD-2311M21.2, RP11-504P24.3, CH17-472G23.4, PGBD2, MAX, RP11-295P9.13, FER1L5, PUS7L, MRPS31,
RP1-274L7.4, CCDC200, AGAP12P, PCED1B, ZNF66, BCLAF3, INO80D, PARGP1, RP11-274B21.13, KCNJ13, CROCCP2, TRGV2, KNOP1P4, FAM86B3P, RP11-177B4.1, POLR1H, STPG4, STAM, ZFP41, BACH2, BIRC3, SULT1C5P, NBPF15, ACOT11, NKTR,
AP003419.11, ZNF174, FLACC1, TZMP1, PAXBP1, CFAP70, ZNF333, IGFL4, ESR2, CCDC180, RP1-283E3.4, EPS15P1, NBPF26, KIF27, ZNF571, TRAF5, MC1R, FAM90A2P, ZNF969P, DCP1A, SPDYE15, ALG10B, SMG1P2, TMC3, KRIT1
